Transcription factor: ETV1 (ETS variant transcription factor 1)
Organism: Homo sapiens
Source: ChEA3, ReMap ChIP-seq library
Content: genes near the strongest ChIP-seq peaks of the factor, merged over experiments

Putative targets (1454):
MIDN, CIRBP, ATP5F1D, MIR4530, ZFP36, CBARP, PLEKHG2, CIRBP-AS1, HES1, ETV1, FAM174C, RN7SL215P, ABHD17A, MIR4638, TRIM41, MED29, HOXA-AS2, PAF1, KLF16, TLCD1, HOXA2, NEK8, HOXA-AS3, HOXA4, JUNB,
TRAF4, SNORD4B, SNORD42A, SNORD95, MIR5684, MZF1-AS1, SNORD96A, UBE2M, TRIM7, JMJD8, SNORD4A, STUB1, METRN, ANTKMT, KDM6B, PRR34, SCAMP4, MIRLET7BHG, PRR34-AS1, ADAT3, RPS16, CHMP2A, KAZALD1, HOXA1, RACK1,
SUPT5H, FBXL16, WDR24, HOTAIRM1, SNORD42B, RHBDL1, LINC00899, CFL1, EFEMP2, CTSW, RHOT2, EFNA2, FIBP, IER2, STX10, RPL23A, RPLP2, PIDD1, SNORA52, CCDC85B, HAGHL, CCDC78, MUS81, RAB34, MIR6807,
MZF1, ENTPD2, FASN, PNPLA2, PPP1R14B, LINC01962, BHLHE40-AS1, SERTAD1, FKBP2, BHLHE40, WDR90, PRDX2, HMBS, SPRY4, SPRY4-AS1, MIR6088, RNU7-1, RNF208, PTPN6, NPDC1, C12orf57, NDOR1, TMEM203, MYO1C, PLCB3,
CYSRT1, TPRN, CCDC106, TRIB3, RNF224, H2AX, CRACR2B, HOXA5, SLC33A2, SHC1, CKS1B, U2AF2, ENO3, PFN1, MIR4258, SLC34A3, AGAP3, PYGO2, ISG20L2, METTL25B, SLC25A22, ZNF581, TRIM28, DUSP6, ZNF580,
TMUB1, C2CD2L, TMEM88, RN7SL525P, SPATA2L, RECQL4, ZNF276, LRRC14, VPS9D1, PANO1, PPM1N, REXO1, PCBP4, ABHD14A-ACY1, VPS9D1-AS1, VEGFB, SAPCD2, MIR4647, ERCC1, GPT, RTN2, RNASEH2A, MRPL24, GSK3A, SLC35B2,
VASP, FASTK, ZNF319, TRIM52, HSP90AB1, TRIM52-AS1, ABHD14A, USB1, AP4M1, FLAD1, THOC6, MCM7, HCFC1R1, CYB5D1, TUBB4B, MIR200CHG, NEAT1, CLDN6, TCAP, AURKB, CCDC9, MIR200C, OVCA2, LINC00963, DNAJC4,
THEM6, SDF2L1, CD151, MIR6782, AP2S1, HOXB13, FAAP20, MIR141, ACY1, DPH1, ABHD14B, MAF1, FOSL1, MIR212, COASY, MIR132, SLC25A11, LBHD1, HIC1, TNFRSF12A, UQCC3, MIR301B, FOSB, SSNA1, ZBTB45,
ANAPC2, PTBP1, MIR130B, RNF167, LINC00324, SERTAD3, MLX, U2AF1L4, MIR661, MIR106B, NOC2L, PSENEN, MIR93, CYC1, PBXIP1, MIR25, RTN4RL1, ATXN7L3, GPR137, SNORA57, CSKMT, C11orf98, KLHL17, ANKRD13D, PNMT,
IGFLR1, FKBP5, MTA2, PRX, GPAA1, GAPDH, LENEP, LIN37, MOGS, LRRC24, COPS6, MIR3185, GALNT7, PPP1R35, VPS11, MALAT1, HOXA6, WDR97, ZBTB7B, MIR6847, WBP1, FFAR2, BORCS6, CPSF1, PROCA1,
RBCK1, PTCH1, SHARPIN, SNORA80C, EXOSC4, INO80B-WBP1, INO80B, MLLT11, PRAC2, IER5, TRPT1, MNT, YWHAZ, UBXN1, DPAGT1, MKNK2, NUDT22, PRAC1, CLDN9, SP2, ZNF598, NPW, ERF, BICDL2, LINC01970,
SSH3, BAHCC1, PTPN18, PLEKHN1, CBX4, TUT1, HNRNPF, CTDNEP1, NFKBIE, ELP5, MRPL53, DCTPP1, ZNHIT2, ZNF784, C8orf82, RAD9A, SCARNA12, ZNF3, RN7SL219P, GDF15, SNORA48, EIF4A1, ROM1, SLC39A4, TM7SF2,
HSD17B1, HOXA3, GADD45B, RGMB-AS1, SYF2, ORAI3, CISH, CIMIP2A, MAPKAPK3, RARA-AS1, EML3, GABARAP, UBTF, SNORD10, PIEZO1, CIAO3, MIR5188, HNRNPL, SNORA67, SP6, MCRIP2, MEF2D, ZNF213, ATN1, PRCC,
SFXN3, PDZD7, CD68, PHF23, MIR3619, LINC01836, NRSN2-AS1, C1orf56, AGAP2, TSPAN31, GASAL1, FBXL19, RN7SL657P, CCNL2, FBXL19-AS1, MRPL20, UBC, PPP1R9B, ZNF771, SAE1, CAP1, IFFO1, ZNF213-AS1, ZC3H4, ARID3A,
HOXC6, MIR196A2, HOXC9, METTL26, SAMD11, TNFRSF1A, HOXC-AS3, UAP1L1, MIR6737, FUT7, HOXC10, HOXC-AS2, NRSN2, MYL12A, TM9SF3, CCDC116, TLE5, SLC17A7, POFUT4, ARMC12, SNORD3J, INPP5K, CRTC2, PITPNA-AS1, SLC1A5,
DPP9, NHERF2, RTKN, MPDU1, SPACDR, MRPL49, SIPA1, CNPY4, STPG3, MIR3189, MIR4489, RN7SL391P, CEND1, TAF6, PSD, HOXC-AS1, FAU, RGMB, KISS1R, TPD52L2, FAF1, PER1, CHCHD1, ZSWIM8, CDKN2C,
CREB3L4, MINCR, ZNF696, STPG3-AS1, FBXL15, NECTIN2, STARD3, RNU6-927P, LINC02166, RNU6-993P, SPAG7, INAFM1, HSPB6, MIR6883, MIR4745, PROSER3, MIR4690, TNRC18, YDJC, SLC39A1, MYL12B, RAI1, NELFB, MIR6849, PHB2,
ESYT1, ZC3H10, VPS28, ALDH16A1, MIR1234, B3GAT3, RN7SL685P, EMG1, SNX17, EIF2B4, PSMC3IP, LGALS1, LINC01977, PIH1D1, MIR4740, SKI, R3HDM4, GATAD2A, CDC42SE1, GP1BA, ANKMY1, PCIF1, GABPB2, PHKG1, RPL41,
MMP15, PERM1, ZFP36L1, HES7, FTL, INTS5, SETD1A, AGAP2-AS1, PPP1R13L, ABHD16B, SENP3-EIF4A1, RNU5B-1, PIM3, HOTAIR, TFAP4, MIR6864, POLR1G, MARCHF9, MIR6821, DVL2, CDT1, LRRC25, SLURP1, MIR6865, ISG15,
SELENON, VAMP2, HES4, HOXA7, SPRED2, SENP3, MIR145, G6PD, MIR143, NOL12, RNPEPL1, LYPLA2, MIR4999, RAB11B, GTF3C2, ZCWPW1, MBLAC1, IKBKG, RHOF, HOXC11, CCDC57, RPS19BP1, LRRN4CL, ARHGDIA, CDK4,
TTC31, CTDSP1, SEPTIN1, MEPCE, TMEM151B, LINC01089, POLD4, SLC38A1, SQSTM1, HYOU1, RAB11B-AS1, ARMC7, SETD1B, NR4A2, CCDC142, MGAT4B, ABCA2, CLDN7, NAGLU, ALOXE3, LINC01132, HOXC8, TMEM107, TMEM167B, MIR6893,
ATF4, UBE2I, PPIL2, PTMS, TMEM210, POLR2L, GANAB, MAML3, SCARNA2, CSRNP1, RN7SL385P, RPL29, NQO2, LINC01011, ZSWIM8-AS1, CAPZB, ANKRD65, CDK5, TRIM8, TSPAN4, TMUB2, P4HB, SEPHS2, MLF2, MIR6751,
FBRS, ZNF205, ZNF689, BAX, DUS1L, RNU7-151P, RN7SKP239, ST3GAL1, PARP16, TONSL-AS1, ASB16-AS1, SLC16A3, PGPEP1, ZMYND8, NR1D1, DDA1, ZNF865, CAPN10-DT, SYNGR3, ABHD8, CAPN10, MIR939, E2F3, TNFSF13, TSEN54,
GFER, NOXO1, SNORD118, NOP2, HGH1, MMP25, MIR26B, TOR1A, CASKIN2, MIR1229, IRF1, LINC01775, KMT2B, CLCF1, SLC4A2, ZCCHC3, LINC02908, ABALON, RELA, ANGPTL4, HSF4, ANXA2R, TRADD, SMCR2, PITHD1,
APRT, ELOA-AS1, JADE2, CRABP2, ZNF526, AGRN, NDST2, BLTP2, FBXL8, REX1BD, FAM89B, BCL2L1, DEDD2, P3H4, SOX12, LRRC26, TNS2, MKLN1, ATP5F1E, FKBP10, LINC-PINT, ZNRD2, ZNRD2-DT, ANO8, ZBTB4,
GTPBP3, POLR2A, DCST2, DCST1, EHBP1L1, TMEM278, SLC35G6, LLGL2, MAFK, USP19, SUMF2, FAM3A, GPR62, DDIT4-AS1, ERBB2, TSC22D4, EEF1AKMT4-ECE2, NOL3, SOX15, ALG3, PLEC, TLE2, LSM4, METTL23, JMJD6,
FENDRR, BTBD2, ZNF48, MIR3621, ANXA4, SCRN2, UNC45A, AURKAIP1, HOXC4, FOXF1, DENND4B, TBC1D17, PLA2G15, TSHZ1, BNIPL, BBC3, SYVN1, KLF9, EPN1, GGT7, CSNK1D, SSBP4, GALE, PTGR3, DDIT4,
ZNF513, LY6K, C9orf50, SNORA71E, TPGS1, PPP1R16A, ZNF384, MILIP, MAFG, UBA52, SEPTIN7, FIZ1, SNORA60, OST4, ESRP2, VMA22, SNHG11, TONSL, SEPTIN7-DT, CTF1, MIR6757, PNKP, VAV2, TRIP10, NFATC2IP,
PRR14, IMP4, CDC34, GPR108, AKT1S1, ACSS2, RNU11, GMEB1, DLX1, ZBTB35, PRKCZ-AS1, NTMT1, NACC1, ECH1, RNU5A-1, KRT15, ALYREF, CIC, ODC1, MIR6791, CDC42BPG, GLI4, ANAPC11, PGC, ZNF335,
CAPNS1, DECR1, CYRIB, BCL7C, NEDD8, GMPR2, MIR612, LAG3, NEDD8-MDP1, PYCR1, FOXH1, PRSS22, LTC4S, LAMB2, DUSP28, WFIKKN1, ZNF524, OPLAH, RN7SL513P, USP20, CHCHD2, HOXB9, TRMT1, PA2G4, SPC24,
DCST1-AS1, HDDC3, ARHGEF12, QARS, SRA1, ACTG1, JUP, C9orf78, ZNF7, MAN2A2, MIR762, GFY, TFEB, PRELID3B, DEDD, CLDN15, GREP1, MIR4492, PIGO, SIRT7, SGCA, FLYWCH2, MIR6787, BAD, KLF10,
LZTS2, CDK10, MAZ, MYADM, PTH2, HNRNPUL1, BCL3, ADNP, SNORA80B, ACTB, GPS2, CUEDC2, JTB, COQ10B, KRT19, TMEM198, CHPF, LINC01816, ADNP-AS1, FRMD8, PPP1R1B, UPK2, IRF2BPL, C11orf68, NPB,
MIR5194, SERINC3, DRAP1, LINC01730, SNX33, TINF2, FIS1, LINC01770, RNU6-1238P, BCL9L, TBL3, MIR6886, AXIN1, SERPINH1, MGAT1, MIR4653, ELK4, CAMK2N2, MYADML2, AGBL5-IT1, EMILIN1, HOXB-AS4, VWA1, NFKB2, SLC43A1,
NUTF2, SUPT6H, CANT1, SMARCD2, SDF2, SNORA15, RNU7-181P, BLOC1S4, SMAD7, TUBGCP6, SLC2A4, HOXB8, AP1S1, IMP3, LINC02288, TNK2-AS1, MIR3188, CBX8, SETD5, FHOD1, NBN, SCARB1, LMNB2, PRRT2, STOML2,
EIF4EBP3, TAF13, FSCN2, CENPT, LTBP3, STK40, PCYT2, MIR8085, MIR6510, TSC2, MIR6773, COMMD5, JUND, CCND3, RANGAP1, THAP11, SSTR5, MATCAP1, CDK17, TXNIP, SSTR5-AS1, ADAM15, PCNX3, TAF8, RFNG,
CD164, MIR6831, MAP3K11, FBXO36, ITPKC, TAF12-DT, TMEM204, C19orf25, NTHL1, ZNF487, RUSC1-AS1, MRPL48, RNU6-1029P, THUMPD3-AS1, TAF12, TRIB1, PTK2, HOXA10-AS, MIR3128, PDXP, SLC35A4, ELOVL6, FERMT3, TMEM223, GRK2,
TRIP12, CSNK1G2, COQ8B, PSME3, ELAPOR1, DPM3, APBB3, SLC9A5, CRK, POLR2I, SNUPN, TMEM179B, ANKRD13B, SLC16A5, FTSJ3, TMEM105, MYL11, ATXN2L, HSF1, FOXN2, ENO2, MIR6781, CFAP276, C20orf96, PMVK,
GPS1, BOP1, MIR6514, TMEM87B, MIR6748, SLC48A1, VGF, JUN-DT, TRAPPC9, PTOV1-AS2, RPL6, PTPN11, UTP23, DNAAF2, BECN1, LSM10, HDAC10, RN7SL541P, MIR196B, ARHGAP4, MFSD11, TUBB1, NAA10, GGA1, NYAP1,
JUN, CDC25B, LINC01521, SLC25A45, PIK3R2, PATZ1, CENPB, PKIG, LRCH4, AGBL5-AS1, RUSC1, TNK2, LRRC46, PCAT6, MRPL10, LASP1, MIR6822, EIF3H, FBXO24, TBC1D10C, TBC1D10B, MIR636, PRRC2B, TRIM47, ID3,
ZNF821, TMEM208, RN7SL605P, EIF5A, FBXL9P, SERPINB6, MAN1B1-DT, ZSCAN22, KDM5B, MSMP, RPL8, GZMM, DYNLT4, PTPN12, PSMC5, BTBD19, MIR4721, SIX5, ZNF517, MIR6890, EXOC3L1, MRPS18A, SIM2, ERBIN, ZNF394,
KIFC2, MIR4517, MAN1B1, MIR1224, MIR6850, ZFTRAF1, MRPL28, ING1, ZNF496, CD63, SF3A3, PPFIA3, C1QTNF8, VDAC1, C19orf73, SLC2A1-DT, TUBA1B, TUFM, PKMYT1, CATSPERH, MIR324, SLC2A1, VPS51, SH2B1, LINC01607,
MIR146B, HEY1, TBCB, MIR3187, RNU6-510P, MIR3132, MIR196A1, SRSF2, MDP1, CHMP4A, CTBP2, E2F4, SLC50A1, DM1-AS, ZNF263, DCLRE1C, CARS2, PLEKHB2, LINC00921, RGP1, GBA2, CORO1B, SRRT, EIF2B5, RN7SL466P,
DUSP12, ZNF629, RAC3, PAGR1, PPP4C, TIMM10, NAT14, DCXR, NHERF1, BRD3OS, MIR3615, PLOD1, YBX2, PTPRCAP, ADCK5, ZNF669, LINC01569, ZKSCAN5, LINC01703, PIANP, SSC5D, MROH1, DNAJC7, RPS6KB2, RPS6KB2-AS1,
SOCS2-AS1, LMBR1L, TOR1B, CAPZA1, LAMTOR4, PRICKLE4, SNORA70, RPL18, PCOLCE, PTP4A2, PLK3, EEF1G, SLC11A1, SPHK2, RN7SL688P, SRSF9, BCL6, EIPR1, ZNF274, ASIC3, MIR3193, DYNLL1, GADD45A, NT5C, HOXB7,
CDC42EP4, SOCS2, SUPT4H1, KPNB1, PFDN2, TAF6L, NIT1, PCOLCE-AS1, FMR1, LINC02038, RNU4-28P, MEIG1, ATG101, FMR1-AS1, DPH7, DRC10, DVL3, TPCN1, SPRYD3, MXRA8, ST7L, SAP25, TMEM126A, TLCD5, MIR3190,
BAIAP3, TUBA4B, ID1, MANEAL, TRAPPC12, TSPO, TAF10, LINC01635, ALDOA, DBP, ZNF34, CYB561, MIR6875, LSM14B, PRKAR1A, GIT1, RN7SL566P, MADCAM1, B3GNT9, POLR1D, KAT2B, RN7SL622P, PGAP3, LNX2, RENBP,
STX5, GJD3, SLAIN2, ZMYND19, TRIP6, CALM1, HINFP, NUDT8, ARRDC1, ROCK2, SERPINE1, TSGA10, LIPT1, C3, RNF151, SLC27A5, CENPX, MIR4505, BACC1, SNAP29, SLCO4A1, PI4KA, MAP1LC3B, LRRC45, KIAA2013,
EIF4ENIF1, MIR195, TMEM134, RPL23, MIR497, POLR2G, SCARNA10, DUSP5, FBXO31, JRK, IDE, PFKFB3, MRPL34, H4C8, MRPL58, ILK, RN7SL499P, MRPL41, RGS12, CZIB, RRP8, SAMD14, MTFR1L, RNASEH1, RNASEH1-DT,
WDR54, SF3B6, PPP1CA, FAM228B, LONP1, SNORA22B, C2orf81, BAZ2A, SF3B1, ERGIC1, VILL, CARMN, RMND5B, LINC00339, CATSPERD, SNHG17, LYPD2, ZC3H7B, CCDC97, FNBP1, BYSL, IRF2BP2, ANP32B, MIR497HG, MED20,
SNORA21, DUSP4, SEC24C, IPO13, OLMALINC, URB1-DT, BCOR, URB1, PNPLA7, REEP6, MIR4749, PCSK4, MRFAP1L1, MAP3K6, GLB1L, CDC42EP2, STK16, CARNS1, RHOC, TLE6, EDEM1, ZNF500, LBX2-AS1, CRIP1, TEDC1,
C1orf122, TFAP2A-AS1, ABHD15, PIK3R1, LIN7B, RDH5, FNDC10, TPM1-AS, RAPGEF3, FRS3, HIGD1A, HOXA9, RABEP2, PXDN, TSSK4, OTUB1, KXD1, ATP6V0D1, ITPRIPL2, GYS1, MSL1, TOMM6, KCNK4, MGAT2, DNLZ,
MYH9, TMA7, STAT1, RN7SL34P, RINL, RNASEK-C17orf49, ACKR2, MXRA7, XIAP, RPL36AL, CCDC51, USP24, RUVBL2, MIR6855, UNKL, TP53, LBX2, CEP63, ZSCAN16-AS1, E2F2, SLC25A32, OGFOD2, MIR1307, DCAF11, NOTUM,
RWDD2B, YRDC, N4BP2, RNASEK, POLR2H, CBX3, CLCN2, ITPRID2, N4BP3, ALOX12-AS1, WRAP53, MOSPD3, RN7SKP78, HLCS, RNU4-27P, CABP4, RPS7, ISYNA1, HNRNPA2B1, CNOT2, AP5S1, NAB2, DCAF13, NRL, CYSTM1,
GPR152, RN7SL491P, CHD7, TBX6, MAPK12, MIR6790, NEMP1, MIR4750, C20orf144, NXF1, RN7SL380P, FDPS, LINC00482, UBALD1, SON, GART, TBX2, MIR4422HG, SNORA78, ACTL10, SLC38A10, GTF2F1, TET3, BAG5, KLC1,
COA8, AP3M2, PUSL1, MGRN1, SMIM3, SNHG9, ANAPC13, NR4A1, MGME1, WBP2, SNX5, MIR6846, NACC2, RN7SL395P, NEURL4, REPIN1, OCEL1, OSBPL7, MIR3155A, CBLC, STAT3, ARID2, MVP, TSKU, SCYL1,
RPS2, TFAP2A, AIP, UFSP1, SPEF1, BICRA, BCL6B, SYTL1, ACAP3, PRKCG, SNORA21B, PDE9A, NR2F6, FMR1-IT1, NIBAN2, TSPAN16, DLG1-AS1, RNU6-1337P, TBCC, CARD9, INTS15, ELMO3, DUSP10, DLG4, RNU6-481P,
MIR6885, RABGGTA, RNU6-118P, CLCN6, PDCD10, KMT2D, MIR6806, RNF44, MCAT, SH3BP1, GATD1, RTEL1, KIAA0087, MIR6808, SERPINI1, COX8A, BICRAL, STMN3, ZKSCAN8, SLC7A6, CIMIP5, RNA5SP296, OVOL3, GSTO2, UFC1,
PTBP3, RTEL1-TNFRSF6B, TBX2-AS1, TP53I13, RAB13, FPGS, ZNF446, GSE1, ZNF785, LINC02875, ARRDC1-AS1, KCNK7, RN7SL128P, DGUOK-AS1, TGM1, UQCC4, AGRP, SNORA71D, FOXP4, EHMT1, IBA57, AGBL5, TRAF7, ZNF692, DDRGK1,
ITPA, SEPTIN12, AP3D1, QRICH1
